# Eye and adnexa disease

Organism: Homo sapiens
Source: Enrichr library Jensen DISEASES
Set type: genes associated with a disease
Resource: http://diseases.jensenlab.org/

Genes (18):
ATOH7 ATP2B1 CLPB DENND2A DLK1 E7EXB8 LRP1B MYH9 MYPN NMUR2 PBLD PEX14 RFTN1 SCFD2 SIX1 TGFBR3 TSHR USP11
